# mesonephric tubule formation (GO:0072172)

Organism: Mus musculus
Source: miEAA, GO Annotations indirect mature

microRNAs (8):
mmu-miR-129-5p, mmu-miR-1962, mmu-miR-335-3p, mmu-miR-344g-3p, mmu-miR-3470a, mmu-miR-485-5p, mmu-miR-760-3p, mmu-miR-879-5p
